Disease: Joubert Syndrome 2
Species: Caenorhabditis elegans
Database: Alliance of Genome Resources disease annotations
Description: A Joubert syndrome characterized by molar tooth sign on brain MRI, hypotonia, developmental delay, oculomotor apraxia, and breathing abnormalities that has material basis in mutation in the TMEM216 gene on chromosome 11q12.2.
Identifier: DOID:0110988
Synonyms: Cerebellooculorenal syndrome 2; CORS2; JBTS2; JOUBERT SYNDROME TYPE 2
Parent terms: is a Joubert syndrome; is a cystic kidney disease; is a Eye Abnormalities
Evidence codes: IEA electronic annotation

Associated genes (1):
- mks-2 (MecKel-Gruber Syndrome (MKS) homolog): implicated via orthology, IEA based on TMEM216 (Hsa)
